Term: pemphigus
Species: Homo sapiens
Database: DISEASES (Jensen lab), knowledge channel; confidence from 1 to 5
Description: An autoimmune disease of skin and connective tissue that is characterized by blistering of the outer layer of the skin and mucous membranes (mouth, nose, throat, eyes, and genitals), causing lesions and blisters that are easily ruptured.
Identifier: DOID:9182
Parent terms: is a autoimmune disease of skin and connective tissue; is a bullous skin disease
Child terms with annotated genes: Hailey-Hailey disease (1)

Genes annotated directly (1):
- ATP2C1 (ATPase secretory pathway Ca2+ transporting 1): confidence 5, MedlinePlus
